axon guidance
Macaca mulatta, Gene Ontology annotations

The chemotaxis process that directs the migration of an axon growth cone to a specific target site in response to a combination of attractive and repulsive cues.

Identifier: GO:0007411
Synonyms: axon pathfinding
Parent terms: is a neuron projection guidance; part of axonogenesis
Child terms with annotated genes: motor neuron axon guidance (18); axon choice point recognition (4); corticospinal neuron axon guidance (1); corticospinal neuron axon guidance through spinal cord (1); retinal ganglion cell axon guidance (3); anterior/posterior axon guidance (2); dopaminergic neuron axon guidance (3); serotonergic neuron axon guidance (3); axon extension involved in axon guidance (5); chemoattraction of axon (1); chemorepulsion of axon (3); commissural neuron axon guidance (7); sensory neuron axon guidance (1); sympathetic neuron axon guidance (4)
Aspect: biological process
Evidence codes: IBA biological aspect of ancestor; IEA electronic annotation

Genes annotated directly (2):
- NRP2 (neuropilin 2): involved in, IEA; IBA
- NRP1 (neuropilin 1): involved in, IEA; IBA

Genes annotated directly: involved in, IEA (18):
ARHGAP35, CSF1R, ECE1, EDN1, EDN3, EDNRA, EPHA8, FLRT3, L1CAM, LGI1, NCAM1, OTX2, PTK7, ROBO1, SEMA3A, SLIT2, USP33, WNT5A

Genes annotated directly: involved in, IBA (85):
ANK1, ARHGEF25, BOC, BSG, CDK5R2, CHL1, CNTN1, CNTN2, CNTN5, CXCL12, CYFIP1, CYFIP2, DAG1, DCC, DSCAM, DSCAML1, EFNA1, EFNA2, EFNA3, EFNA5, EFNB1, EFNB2, EFNB3, EMB, ENAH,
EPHA10, EPHA3, EPHA4, EPHA5, EPHA6, EPHA7, EPHB1, EPHB2, EPHB3, EPHB6, EVL, IGSF9, KALRN, LAMA2, LAMA3, LAMB1, LAMB2, LAMB3, LAMB4, LAMC1, LAMC2, LAMC3, MEGF9, MYCBP2, MYPN,
NEO1, NEXN, NFASC, NOTCH1, NPTN, NRCAM, NTN4, PALLD, PTPRH, PTPRJ, RIC1, ROBO4, SEMA3B, SEMA3D, SEMA3E, SEMA3G, SEMA4A, SEMA4B, SEMA4C, SEMA4D, SEMA4F, SEMA4G, SEMA5A, SEMA5B, SEMA6A,
SEMA6C, SEMA6D, SEMA7A, TENM1, TENM2, TENM3, TENM4, TRIO, UNC5D, VASP

Genes annotated directly: involved in, IBA; IEA (11):
- SEMA3F (semaphorin 3F)
- SEMA6B (semaphorin 6B)
- TUBB3 (tubulin beta 3 class III)
- SLIT1 (slit guidance ligand 1)
- CDK5R1 (cyclin dependent kinase 5 regulatory subunit 1)
- UNC5C (unc-5 netrin receptor C)
- SLIT3 (slit guidance ligand 3)
- SEMA3C (semaphorin 3C)
- PTPRO (protein tyrosine phosphatase receptor type O)
- PLXNA4 (plexin A4)
- DRAXIN (dorsal inhibitory axon guidance protein)

Further genes annotated to more specific terms (25):
A0A5F8A3D7, ADAM17, ARK2C, CHN1, FZD3, GAP43, KIF5C, LHX1, LMO4, NELL2, NFIB, NTN1, NTN3, NTN5, PLXNA3, PTPRM, RAC1, RAC3, ROBO2, ROBO3, SMO, UNC5A, UNC5B, VANGL2, VEGFA
